Organism: Mus musculus
Source: CellMarker 2.0
Tissue: Breast
Condition: Breast Cancer

Marker genes (7):
- Cd3d (CD3 antigen, delta polypeptide): experiment (PMID 34373258)
- Cd3e (CD3 antigen, epsilon polypeptide): reported as CD3; experiment (PMID 33941587); review (PMID 33382402)
- Cd3g (CD3 antigen, gamma polypeptide): experiment (PMID 34030676)
- Cd4 (CD4 antigen): experiment (PMID 33941587)
- Cd7 (CD7 antigen): experiment (PMID 33941587)
- CD8: experiment (PMID 31848190, 33941587)
- Gzmb (granzyme B): experiment (PMID 31848190)

Cell type: T cell, Breast, Breast Cancer
Cell Ontology: CL:0000084
Papers: Low-Dose Anti-Angiogenic Therapy Sensitizes Breast Cancer to PD-1 Blockade. Clinical cancer research : an official journal of the American Association for 2019 (PMID 31848190) | STING agonist promotes CAR T cell trafficking and persistence in breast cancer. The Journal of experimental medicine 2021 (PMID 33382402) | T cell Expressing Receptor Recombination/Revision Machinery Are Detected in the Tumor Microenvironment and Expanded in Genomically Over-unstable Models. Cancer immunology research 2021 (PMID 33941587) | Single-cell transcriptomics reveals the effect of PD-L1/TGF-β blockade on the tumor microenvironment. BMC biology 2021 (PMID 34030676) | PI3Kα inhibitor CYH33 triggers antitumor immunity in murine breast cancer by activating CD8 + T cells and promoting fatty acid metabolism. Journal for immunotherapy of cancer 2021 (PMID 34373258)
